# 8-hydroxygeraniol dehydrogenase activity

Organism: Arabidopsis thaliana
Source: Gene Ontology annotations
Aspect: molecular function
Evidence codes: IDA direct assay

Catalysis of the reaction: (6E)-8-hydroxygeraniol + 2 NADP = (6E)-8-oxogeranial + 2 NADPH + 2 H+.

Genes annotated directly (1):
- CYP76C4 (cytochrome P450, family 76, subfamily C, polypeptide 4): enables, IDA PMID:23933465

Identifier: GO:0102311
Parent terms: is a oxidoreductase activity, acting on the CH-OH group of donors, NAD or NADP as acceptor
